Organism: Xenopus tropicalis
Source: Gene Ontology annotations
Aspect: biological process
Evidence codes: IEA electronic annotation

Genes annotated directly: acts upstream of or within, IEA (5):
pglyrp1, pglyrp2, LOC100485630, pglyrp1l, lyg2

GO term: peptidoglycan catabolic process
The chemical reactions and pathways resulting in the breakdown of peptidoglycans, any of a class of glycoconjugates found in bacterial cell walls and consisting of long glycan strands of alternating residues of beta-(1,4) linked N-acetylglucosamine and N-acetylmuramic acid, cross-linked by short peptides.
Identifier: GO:0009253
Synonyms: murein catabolic process; murein catabolism; peptidoglycan breakdown; peptidoglycan catabolism; peptidoglycan degradation
Parent terms: is a peptidoglycan metabolic process; is a glycosaminoglycan catabolic process
